Gene set: Carcinosarcoma
Species: Homo sapiens
Database: Harmonizome dataset DisGeNET Gene-Disease Associations
Description: A mixed cell type cancer that has_material_basis_in carcinomatous (epithelial tissue) and sarcomatous (connective tissue) components. (Human Disease Ontology, DOID_4236)
Link: https://www.disgenet.org/browser/0/1/0/C0007140
Set type: disease
Association: gene-disease associations curated from genetic association studies
Measurement: genetic association by data aggregation from genome-wide association and other genetic association studies

Genes (89):
ACTB, ALK, ANG, ANGPT2, AR, ATN1, BCL2, BRAF, BRCA1, BRCA2, CADM1, CCND1, CD274, CDK4, CDKN2A, CHP1, CLDN3, CLDN4, CTAG1B, CTNNB1, DCDC2, DCTN3, DICER1, DYNC1H1, EGF,
EGFR, EMG1, EPCAM, ERBB2, ESR1, F2R, FBN1, FGFR2, FOXA2, GATA3, HMGA1, HMGA2, HPS5, IFITM1, IFNG, IGF1, IGF2, IL2, KIT, KRAS, MAGEA4, MDM2, MET, MKI67, MLH1,
MME, MMP2, MSH2, MYOG, NCAM1, NME1, NOX4, NRAS, PAX8, PCNA, PDCD1, PDGFRA, PHB2, PIK3CA, PPP1R1A, PPP2R1A, PTCH1, PTEN, PTPA, RACGAP1, S100A1, S100B, SATB2, SMARCB1, SMUG1,
SOX9, SYP, TACSTD2, TGFB1, TGFBR1, TNF, TOP1, TP53, TSHZ1, VEGFA, VIM, VPS51, XRCC2, ZEB1
